establishment of anatomical structure orientation
Macaca mulatta, Gene Ontology annotations

The process that determines the orientation of an anatomical structure with reference to an axis.

Identifier: GO:0048560
Parent terms: is a axis specification; part of anatomical structure morphogenesis
Aspect: biological process
Evidence codes: IEA electronic annotation

Genes annotated directly (1):
- TTC8 (tetratricopeptide repeat domain 8): involved in, IEA
